proton motive force-driven mitochondrial ATP synthesis (GO:0042776)
Mus musculus, miEAA, GO Annotations indirect mature

microRNAs (15):
- mmu-miR-124-3p
- mmu-miR-301b-3p
- mmu-miR-329-3p
- mmu-miR-340-5p
- mmu-miR-34b-5p
- mmu-miR-362-3p
- mmu-miR-423-3p
- mmu-miR-425-5p
- mmu-miR-466f-3p
- mmu-miR-466q
- mmu-miR-467f
- mmu-miR-541-5p
- mmu-miR-669c-3p
- mmu-miR-7b-5p
- mmu-miR-935
